Organism: Drosophila melanogaster
Source: Gene Ontology annotations
Aspect: biological process
Evidence codes: IBA biological aspect of ancestor; IEP expression pattern; IMP mutant phenotype

Genes annotated directly (10):
- futsch (futsch): involved in, IBA
- Girdin (girdin): involved in, IMP PMID:26058848
- Kat60 (Katanin 60): involved in, IMP PMID:24550114
- Lis-1 (Lissencephaly-1): involved in, IMP PMID:11056531
- NetA (Netrin-A): involved in, IBA
- NetB (Netrin-B): involved in, IBA
- Rac1 (Rac1): involved in, IMP PMID:25764303
- Ret (Ret oncogene): involved in, IMP PMID:25764303
- sn (singed): involved in, IMP PMID:22764047
- stan (starry night): involved in, IEP PMID:10490098

Further genes annotated to more specific terms (131):
- br (broad)
- ham (hamlet)
- Dcr-1 (Dicer-1)
- Sema1a (Semaphorin 1a)
- CG6701 (uncharacterized protein)
- trc (tricornered)
- Dark (Death-associated APAF1-related killer)
- CG2116 (uncharacterized protein)
- mir-ban (bantam)
- Pi3K92E (Phosphatidylinositol 3-kinase 92E)
- E(spl)m8-HLH (Enhancer of split m8, helix-loop-helix)
- Optix (optix)
- Khc (Kinesin heavy chain)
- ci (cubitus interruptus)
- ara (araucan)
- jim (jim)
- path (pathetic)
- cnc (cap-n-collar)
- TER94 (Transitional endoplasmic reticulum 94)
- babo (baboon)
- tup (tailup)
- ttk (tramtrack)
- ftz-f1 (ftz transcription factor 1)
- GlnRS (Glutaminyl-tRNA synthetase)
- EcR (Ecdysone receptor)
- Cul3 (Cullin 3)
- Snr1 (Snf5-related 1)
- Mtp (Microsomal triacylglycerol transfer protein)
- Sin1 (SAPK-interacting protein 1)
- Rab5 (Rab5)
- S6k (Ribosomal protein S6 kinase)
- robl (roadblock)
- Pten (Phosphatase and tensin homolog)
- brm (brahma)
- Sumo (Small ubiquitin like modifier)
- fs(1)h (female sterile (1) homeotic)
- chn (charlatan)
- CG9705 (uncharacterized protein)
- dally (division abnormally delayed)
- dom (domino)
- Tbcd (Tubulin-binding cofactor D)
- meigo (medial glomeruli)
- Sema2a (Semaphorin 2a)
- Abl (Abl tyrosine kinase)
- seq (sequoia)
- mTor (mechanistic Target of rapamycin)
- velo (veloren)
- usp (ultraspiracle)
- sli (slit)
- AMPKalpha (AMP-activated protein kinase alpha subunit)
- ems (empty spiracles)
- Sox14 (Sox box protein 14)
- Mical (Molecule interacting with CasL)
- Chi (Chip)
- ena (enabled)
- drl (derailed)
- CG8765 (uncharacterized protein)
- mir-87 (mir-87 stem loop)
- Tm1 (Tropomyosin 1)
- D (Dichaete)
- robo1 (roundabout 1)
- scro (scarecrow)
- ash2 (absent, small, or homeotic discs 2)
- nub (nubbin)
- Nrg (Neuroglian)
- wit (wishful thinking)
- fru (fruitless)
- gcm (glial cells missing)
- shot (short stop)
- HDAC1 (Histone deacetylase 1)
- amos (absent MD neurons and olfactory sensilla)
- Hand (hand)
- Sema2b (Semaphorin 2b)
- p120ctn (p120 catenin)
- rictor (rapamycin-insensitive companion of Tor)
- E(Pc) (Enhancer of Polycomb)
- Ulp1 (Ulp1)
- pho (pleiohomeotic)
- Rel (Relish)
- Nak (Numb-associated kinase)
- Bap55 (Brahma associated protein 55kD)
- lola (longitudinals lacking)
- Gnf1 (Germ line transcription factor 1)
- ab (abrupt)
- SMC1 (Structural maintenance of chromosomes 1)
- pros (prospero)
- TrpRS (Tryptophanyl-tRNA synthetase)
- GlyRS (Glycyl-tRNA synthetase)
- Smox (Smad on X)
- CG10431 (uncharacterized protein)
- hid (head involution defective)
- vvl (ventral veins lacking)
- fra (frazzled)
- ct (cut)
- Akt (Akt kinase)
- bdwf (bedwarfed)
- Cdc42 (Cell division cycle 42)
- Snoo (Sno oncogene)
- Wnt5 (Wnt oncogene analog 5)
- Toll-6 (Toll-6)
- Ube3a (Ubiquitin protein ligase E3A)
- RunxA (Runt related A)
- sqz (squeeze)
- CG11584 (uncharacterized protein)
- gcm2 (gcm2)
- Dhc64C (Dynein heavy chain 64C)
- shn (schnurri)
- cwo (clockwork orange)
- nompA (no mechanoreceptor potential A)
- retn (retained)
- Poxm (Pox meso)
- shrb (shrub)
- CG9288 (uncharacterized protein)
- Rho1 (Rho1)
- Dronc (Death regulator Nedd2-like caspase)
- kn (knot)
- kay (kayak)
- nudE (nudE)
- pira (pirate)
- acj6 (abnormal chemosensory jump 6)
- Dlic (Dynein light intermediate chain)
- tum (tumbleweed)
- Ptp69D (Protein tyrosine phosphatase 69D)
- comm (commissureless)
- CG11398 (uncharacterized protein)
- Dref (DNA replication-related element factor)
- nanos (nanos)
- foxo (forkhead box, sub-group O)
- Rfx (Rfx)
- pum (pumilio)
- BuGZ (Bub3 interacting GLEBS and Zinc finger domain protein)

GO term: dendrite development
The process whose specific outcome is the progression of the dendrite over time, from its formation to the mature structure.
Identifier: GO:0016358
Parent terms: is a neuron projection development; is a anatomical structure development
Child terms with annotated genes: dendrite regeneration (5); dendrite morphogenesis (132); dendritic spine development (5)
